Organism: Sus scrofa
Source: Gene Ontology annotations
Aspect: biological process
Evidence codes: IEA electronic annotation; ISS sequence or structural similarity

Genes annotated directly (1):
- ALOX15 (arachidonate 15-lipoxygenase): involved in, IEA; ISS

Further genes annotated to more specific terms (1):
- TREM2 (triggering receptor expressed on myeloid cells 2)

GO term: regulation of engulfment of apoptotic cell
Any process that modulates the frequency, rate or extent of engulfment of apoptotic cell.
Identifier: GO:1901074
Synonyms: regulation of engulfment of apoptotic cell corpse; regulation of engulfment of cell corpse
Parent terms: is a regulation of phagocytosis, engulfment
Regulates: regulates engulfment of apoptotic cell
Child terms with annotated genes: positive regulation of engulfment of apoptotic cell (1)
